bilateral cleft palate
Mus musculus, Mouse Genome Informatics, Mammalian Phenotype annotations of single-gene genotypes

non-midline fissures of the palate on both the left and right sides

Identifier: MP:0021210
Parent terms: is a non-midline cleft palate

Genes whose perturbation gives this phenotype (7):
- Cplane1 (ciliogenesis and planar polarity effector 1): Cplane1<b2b012Clo>/Cplane1<b2b012Clo> PMID:25877302
- Esrp1 (epithelial splicing regulatory protein 1): Esrp1<tm1.2Rpc>/Esrp1<tm1.2Rpc> PMID:26371508
- Jag2 (jagged 2): Jag2<tm1Grid>/Jag2<tm1Grid> PMID:9531541
- Osr2 (odd-skipped related 2): Osr2<tm1Jian>/Osr2<tm1Jian> PMID:15175245
- Phc1 (polyhomeotic 1): Phc1<tm1Os>/Phc1<tm1Os> PMID:9367423
- Sox9 (SRY (sex determining region Y)-box 9): Sox9<tm1Crm>/Sox9<+> PMID:11371614
- Zeb1 (zinc finger E-box binding homeobox 1): Zeb1<Tw>/Zeb1<Tw> PMID:13539273
